GO term: oligosaccharyltransferase complex binding
Species: Drosophila melanogaster
Database: Gene Ontology annotations
Description: Binding to an oligosaccharyltransferase complex.
Identifier: GO:0062062
Parent terms: is a protein-containing complex binding
Aspect: molecular function
Evidence codes: IBA biological aspect of ancestor

Genes annotated directly (1):
- kud (kuduk): enables, IBA
